Organism: Arabidopsis thaliana
Source: Gene Ontology annotations
Aspect: molecular function
Evidence codes: IDA direct assay; IEA electronic annotation

Genes annotated directly (3):
- AT5G07080 (HXXXD-type acyl-transferase family protein): enables, IDA PMID:33519864
- CCR1: enables, IDA PMID:11430991; IEA
- CCR2: enables, IDA PMID:11430991; IEA

GO term: cinnamoyl-CoA reductase (NADP+) activity
Catalysis of the reaction: (E)-cinnamaldehyde + NADP+ + CoA = (E)-cinnamoyl-CoA + NADPH + H+.
Identifier: GO:0016621
Synonyms: cinnamoyl CoA reductase activity
Parent terms: is a oxidoreductase activity, acting on the aldehyde or oxo group of donors, NAD or NADP as acceptor
